Organism: Schizosaccharomyces pombe
Source: PomBase single-locus phenotype annotations

Genes whose perturbation gives this phenotype (2):
- vma1 (V-type ATPase V1 domain-containing subunit A): vma1delta (deletion, Substance quantification) PMID:19734666
- atg22 (vacuolar amino acid transmembrane transporter Atg22): atg22delta (deletion, Substance quantification) PMID:21307582

Phenotype: decreased cellular valine level
A cell phenotype observed in the vegetative growth phase of the life cycle in which the amount of L-valine measured in the cell is lower than normal.
Identifier: FYPO:0001616
Synonyms: decreased cellular L-valine level; decreased cellular valine level during vegetative growth; decreased level of valine in cell; reduced cellular valine level; reduced level of valine in cell
Parent terms: is a decreased level of substance in cell during vegetative growth
